Organism: Homo sapiens
Source: Enrichr library Rummagene kinases
Set type: gene sets mined from supplementary tables of open-access papers
Resource: https://rummagene.com/

Genes (174):
LYPD3, ATXN1, LARGE1, MID2, KRT9, ASCL1, SLC9A2, SCIN, PHACTR3, PRR15L, CA5B, ANXA8, COL3A1, PSG8, ABLIM1, CRAT, MAP2, GRB14, KLK8, SDCBP, SERPINA5, PPP1R3D, BCO1, LYN, RPRM,
MAL2, GDPD3, KLK11, BCAS3, PSG4, STXBP5, FAM217B, ARMCX1, ARHGEF4, ATP6V0A4, SPRR3, PSG6, ASCL2, FAM50A, CA2, RIN2, CEACAM1, MATN3, AKR1C3, CCPG1, ADM, PSG3, UPK2, SCNN1A, PLA2G10,
SUSD2, FHIP2A, HLA-DRB3, SPTLC3, INHBB, PKIA, SOX11, RNASET2, LACTB, CERS2, AKR1C2, CAST, RET, AKR1C1, CALCR, KRT13, SEMA3C, CAPN9, TFF3, IGDCC3, CTSL, CTSV, ANXA8L1, STARD10, TPK1,
HLA-DRB1, OXTR, ATP2A3, LAMB3, IFITM1, TENT5C, PIGA, PTHLH, CEACAM6, TFPI, CEACAM7, HLA-DRB5, KLF4, FLRT3, KRT6A, SULF1, ID2, TENT5A, RND3, KLK6, IGFBP2, HLA-DRA, SH3RF2, ASB9, PKP1,
HLA-DRB4, ERP27, RETREG1, DIPK2A, KIFAP3, SLC12A2, RGS22, GPR37, CDK6, COL17A1, MAPRE2, PRODH, FGF13, MALL, MAFB, PAPSS2, SOX2, ATP6V1B1, GPD1L, PSG9, ABCC2, BCAS1, NT5C2, ENTPD8, HEY2,
ARMCX2, MUC20, CREB3L2, CXCR4, ZNF296, VGF, KRT6C, TBX2, PPP2R5A, GLA, UPK3B, PPARG, PODXL, CMBL, BAG3, SLC24A3, AMTN, NUCB2, IFITM3, NR2F2, FOLR1, NTSR1, PSG7, OPN3, CUEDC1,
SLC2A10, IFITM2, CLIC3, KLK12, MB, ZNF467, CEACAM5, AKR1C4, FXYD4, PLLP, ABCA1, CLDN23, KRT6B, GNE, SLC6A14, TNFRSF19, PSG1, CDH26, CSRP2, LGALS3, LRP11, CDH18, SYTL4, OLFML3

Gene set: PMC3728357-pone.0070096.s004.xlsx-Sheet1-Table S3 Upregulated Differentially Expressed Genes Induced By SRC-2 shRNA FC 1 5 Q-Value 0 SRC
Study: PMC3728357
